# MP_DECREASED_SUSCEPTIBILITY_TO_PHARMACOLOGICALLY_INDUCED_SEIZURES

Organism: Mus musculus
Source: MSigDB 2026.2.Mm, Mammalian Phenotype Ontology

ability to withstand doses of pharmacological drugs that induce seizure activity in normal animals; exhibit a higher threshold to induce seizure activity

Members (29):
- Cacna1g (calcium channel, voltage-dependent, T type, alpha 1G subunit)
- Panx1 (pannexin 1)
- Gabrg2 (gamma-aminobutyric acid type A receptor, subunit gamma 2)
- Npy (neuropeptide Y)
- Jun (Jun proto-oncogene, AP-1 transcription factor subunit)
- Scn8a (sodium channel, voltage-gated, type VIII, alpha)
- Fgf22 (fibroblast growth factor 22)
- Grin1 (glutamate receptor, ionotropic, NMDA1 (zeta 1))
- Slc6a11 (solute carrier family 6 (neurotransmitter transporter, GABA), member 11)
- Chrna5 (cholinergic receptor, nicotinic, alpha polypeptide 5)
- Kdm1a (lysine (K)-specific demethylase 1A)
- Iqsec2 (IQ motif and Sec7 domain 2)
- Clcn3 (chloride channel, voltage-sensitive 3)
- Grik2 (glutamate receptor, ionotropic, kainate 2 (beta 2))
- Mapt (microtubule-associated protein tau)
- Slc4a10 (solute carrier family 4, sodium bicarbonate cotransporter-like, member 10)
- Grm5 (glutamate receptor, metabotropic 5)
- Sez6 (seizure related gene 6)
- Akap5 (A kinase anchor protein 5)
- Trpc5 (transient receptor potential cation channel, subfamily C, member 5)
- Slc7a8 (solute carrier family 7 (cationic amino acid transporter, y+ system), member 8)
- Shank3 (SH3 and multiple ankyrin repeat domains 3)
- Gria3 (glutamate receptor, ionotropic, AMPA3 (alpha 3))
- Mapk10 (mitogen-activated protein kinase 10)
- Chrnb4 (cholinergic receptor, nicotinic, beta polypeptide 4)
- Trim3 (tripartite motif-containing 3)
- Ckb (creatine kinase, brain)
- Ppp1r9b (protein phosphatase 1, regulatory subunit 9B)
- P2rx6 (purinergic receptor P2X, ligand-gated ion channel, 6)

Exact source: MP:0002887
